# nitric-oxide synthase binding

Organism: Danio rerio
Source: Gene Ontology annotations
Aspect: molecular function
Evidence codes: IBA biological aspect of ancestor

Binding to nitric-oxide synthase.

Genes annotated directly (2):
- nos1apa (nitric oxide synthase 1 (neuronal) adaptor protein a): enables, IBA
- nos1apb (nitric oxide synthase 1 (neuronal) adaptor protein b): enables, IBA

Identifier: GO:0050998
Synonyms: NOS binding
Parent terms: is a enzyme binding
